# Mulibrey Nanism

Organism: Homo sapiens
Source: Enrichr library Rare Diseases AutoRIF ARCHS4 Predictions
Set type: genes associated with a disease
Resource: https://amp.pharm.mssm.edu/geneshot/

Genes (200):
AARS1, ABCC1, ADRM1, AHCY, AKT1, AKT1S1, ALYREF, ANAPC2, ANKRD52, AP1B1, AP3D1, APH1A, ARFGAP1, ATAD3A, ATXN2L, BAG6, BAX, BLTP2, CAD, CALR, CARM1, CCAR2, CCDC47, CCT3, CCT7,
CDC37, CDK16, CENPB, CERS2, CH507-9B2.1, CHERP, CHMP4B, CLPTM1, CLTC, CLUH, CMTR1, CSDE1, CTNNA1, DCAF15, DDB1, DDX54, DHX37, DHX38, DOT1L, E2F1, EEF2, EIF3B, EIF3C, EIF4G1, EIF4H,
ELK1, EPOP, ERF, ETF1, FAM168B, FBXL19, FKBP4, FLII, FUBP3, GANAB, GATAD2A, GCN1, GNB2, GRINA, GTF3C1, HCFC1, HDGF, HDLBP, HIRA, HMGXB3, HNRNPAB, HNRNPF, HNRNPL, HNRNPM, HNRNPUL1,
HSPA9, HTT, HUWE1, HYOU1, ICAM1, IER3, ILF3, INCENP, INPPL1, INTS1, IPO4, IRAK1, KDM5C, KHSRP, KIFC1, KLF16, KPNB1, LARP1, LMNB2, LONP1, LRRC59, MAFG, MAPKAP1, MAPKAPK2, MOGS,
MSC, MYBBP1A, MYBL2, NACC1, NECTIN2, NELFB, NFE2L1, NFKB2, NFKBIE, NOC2L, NOMO1, NOP9, NUP153, NUP188, NUP205, OGFR, PABPC4, PES1, PGAM1, PHRF1, PIM3, PIP5K1A, PKM, PLEKHM2, POLD1,
PPIF, PPM1G, PPP5C, PRCC, PRKCSH, PRMT1, PRPF19, PRPF8, PRRC2A, PSMD3, PTBP1, PTPA, PTPN1, RAB35, RAD23B, RANGAP1, RAPGEF1, RCC2, RNF40, SART1, SCAF1, SCRIB, SDF4, SEC61A1, SENP3,
SEPTIN9, SLC1A5, SLC39A1, SLC39A7, SLC4A2, SLC7A1, SMARCD1, SMARCD2, SMG5, SMPD4, SND1, SPHK1, SPINDOC, SRC, SRRT, SSRP1, STIP1, STRN4, SUPT5H, SUPT6H, SURF4, SZRD1, TAOK2, THOP1, TKT,
TMEM63B, TNIP1, TPD52L2, TRAF7, TRAP1, TRIM28, TRIP10, U2AF2, UBA1, UBE2E1, UBE2Z, UBTF, UPF1, USP5, VAC14, VARS1, VAV2, VCP, WDR1, WDR5, XAB2, YBX1, YKT6, ZDHHC5, ZNF598
